ZNF461 (zinc finger protein 461)
Homo sapiens, ChEA3 tissue library, breast

Content: genes co-expressed with the factor in samples of this tissue

Co-expressed genes (300):
OR7D4, DHX9P1, KB-1572G7.4, FAM163B, IL9RP4, TMEM105, BEAN1, CDCA4P2, DNAJB8, RP11-17M15.2, ZNF215, MTATP6P27, RP11-453N3.1, NAIF1, SALL1P1, RP11-1437A8.7, RP11-23E10.7, CHEK2P4, SNX19P2, CYMP, OR52Y1P, RP11-177C12.4, RPL17P3, AC130709.1, RP11-810F22.1,
CACNG3, COQ5, RP11-589C21.1, RP11-702L6.1, FAM47C, KNCN, KRTAP22-1, CACNB1, USP17L3, MPTX1, LRIT2, CTB-164L20.1, GU182343.1, LL0XNC01-37G1.2, MC3R, RP11-728L1.1, RP11-16P20.2, GAPDHP53, TUBB4BP5, RP11-292K15.2, RPS27P5, AL672296.1, ARF1P1, FAM166AP1, RP11-93B21.1,
RP11-383G10.1, NOC2LP2, RP11-266E8.2, OR4G11P, KRT19P3, RP5-933K21.2, IL18RAP, OR5BC1P, REXO1L9P, TRIM51CP, VENTXP2, KRT8P46, LIN28AP1, RP4-809F18.1, CH507-254M2.4, PGAM4P1, IGHVIV-44-1, RP11-15J23.1, RP11-598O12.1, RP11-583F24.6, RP11-562I5.1, CTD-2535P7.2, SLC25A6P6, IQCF2, RP11-169E6.3,
RP11-476I15.5, RP4-764D2.1, RP1-278E11.3, RP11-882I15.1, RP11-312A15.1, HOXB2, AC006355.3, AC023347.2, RPL7AP25, MTCO2P7, OR4F14P, AC097374.2, DPPA5, CYP1D1P, OPN1LW, RPL23AP73, RP11-349A22.2, RP11-506B6.5, DPRXP7, RFC5P1, ZNF734P, PGAM1P12, COLGALT2, OR5AN2P, RP11-551G24.3,
RP11-342M3.2, RP11-322E11.1, PRAMEF28P, TRIM64C, RP11-509P12.1, CEP89, SCN11A, TRIM68, RP11-467J12.3, RPS26P30, PRR9, ATP5MC1P7, RP1-161N10.1, RP11-632K20.6, AC073551.1, OCA2, ODF1, WTAPP1, RP5-884C9.3, ASH2LP1, RPS19P6, WDR82P1, OR2U1P, SLC9A3P3, CTD-2356P16.6,
MTCYBP17, CABYRP1, RP11-959F10.4, FAM86C2P, ARHGAP44, RP11-68E19.1, TMCC2, DUTP7, RP5-1068B5.1, TSPAN32, HM13, CCM2, FAM181B, RP11-299H22.3, OR1R1, CSNK1A1P1, RIPPLY1, EIF3KP2, RP11-463H24.1, OR13H1, CABYR, OR4D8P, OR4K8P, LDHAL6B, OR4F16,
OR4F29, NACAP5, TFDP3, RP5-926E3.1, PTGER4P2, RP4-614C10.4, RP11-321E2.11, AC006499.1, CTD-2195M15.1, AC080125.1, IGSF22, CIAPIN1P, RP4-738P11.4, RP11-119J18.1, PKMP5, AF013593.1, ALG1L8P, OR1D3P, MTCO1P7, RPSAP11, RP11-45J1.1, CES5A, RP4-800O15.3, ACTN4P2, OR8J2,
KRTAP6-3, RPL36AP29, LL22NC03-23C6.12, LILRA3, FMO10P, RP11-392L5.2, ACR, RP11-696F10.1, SYT3, XTBD1, RP11-77B22.1, CHAT, DNAH2, RP3-412A9.15, OR11G2, MRPL15P1, IGKV1-37, PRG2, UBTFL5, REXO1L12P, IGHV7-56, CTC-394G3.2, RP11-39C10.1, RPL13P4, PGAM1P1,
RP11-40F6.1, RP11-364B6.2, RP11-579D7.8, RP11-294C11.10, KRT43P, RP11-77I22.4, CTD-2557P19.4, PIEZO1P2, RP5-1063M23.3, ZNF114, HTR7P1, CNDP2, ZFP2, OR9K2, ILF2P2, OR2M4, ADGB, MTATP6P9, CHRNB4, KIF18BP1, AC130464.1, OR6K2, RP11-466F5.9, RP11-261C10.8, KRT8P9,
AKIP1, TOMM22P6, MRGPRD, SENP8, DEFB115, CDK2AP2P3, CAP2P1, GS1-304P7.2, IQCF4P, VSTM2B, CTA-714B7.4, RP11-402G3.6, CH17-39B16.2, PEX26, IGKV1D-37, SLC13A5, BTBD19, PTPN5, OR2B4P, RP13-539F13.2, RP11-723O4.3, MESTP3, RPL7P44, USP17L20, KIF1C,
RP5-1189B24.1, CTAGE7P, CIMAP1A, RPSAP24, PRSS55, MRPS21P9, RP11-274J2.1, SHPK, AC103563.6, OR4A46P, RP11-113D19.9, RPL5P25, OPRD1, RBPMSLP, FABP5P14, CYP2W1, RP11-65E22.2, OR52K1, CLCP1, CC2D2B, MTCYBP20, ASTL, GBP7, AC132008.1, SNIP1,
RP11-341D18.5, CYP2D8P, IQSEC3, MTND1P29, RP11-441M10.1, BCRP5, FAM86C1P, RP11-159H10.1, RP11-96L14.8, ODCP, DNAI2, KRT8P49, RPL21P135, AC018696.1, SMIM9, ZNF470, HNRNPA1P65, FAM170A, RPL17P1, SPN, OR4K2, C19orf67, OR9Q1, ARHGAP23P1, RAET1K
